Organism: Xenopus laevis
Source: Gene Ontology annotations
Aspect: biological process
Evidence codes: IMP mutant phenotype; ISS sequence or structural similarity

Genes annotated directly (2):
- hes1.S (hes family bHLH transcription factor 1 S homeolog): acts upstream of or within, ISS
- hes1.L (hes family bHLH transcription factor 1 L homeolog): acts upstream of or within, IMP PMID:11677053

Further genes annotated to more specific terms (1):
hes4.L

GO term: negative regulation of muscle organ development
Any process that stops, prevents, or reduces the frequency, rate or extent of muscle development.
Identifier: GO:0048635
Synonyms: down regulation of muscle development; down-regulation of muscle development; downregulation of muscle development
Parent terms: is a regulation of muscle organ development; is a negative regulation of developmental process; is a negative regulation of multicellular organismal process
Regulates: negatively regulates muscle organ development
Child terms with annotated genes: negative regulation of striated muscle tissue development (1)
